# ligation

Organism: Homo sapiens
Source: Harmonizome dataset GeneRIF Biological Term Annotations
Set type: biological term
Association: gene-biological term associations from literature-supported statements describing functions of genes
Measurement: association by literature curation

Genes (222):
HSPA5, LIG1, VSTM1, TNFRSF11A, LCP2, BRCA1, BIRC3, CD86, FCER1A, ISG15, CD4, ALOX5, FLT1, TRIM21, ICAM1, CRKL, MUC1, MET, BCL2, XRCC4, ITGA6, CXCR4, S100A9, BCL2L1, CDC42,
CAV1, CCR5, BRCA2, CYP2C9, GSK3B, NLRP3, RAPH1, IL10, CPA2, ITGA1, TIGIT, PLAU, CFLAR, PRKD1, S1PR1, ITGB3, SELPLG, CYREN, TNFSF10, LTBR, IL4, ICOS, TNFAIP3, FASLG, PRKCQ,
LIG3, OSCAR, CASP8, KLRG1, KLK3, GJB2, ZAP70, MYC, SSB, IL6, MAVS, TNFRSF8, ITGB6, CD44, LILRB1, PECAM1, DDX1, MAPK3, CD8A, ITGB1, SDC4, CALR, XBP1, SERPINC1, TNFRSF9,
TRAF2, TP53, CD34, TNFRSF1A, CCR3, L1CAM, TLR5, INS, HLA-C, NFKB1, RIPK1, KIR2DS2, ADAM17, LAT, CD14, PROC, MAX, VEGFA, MMP9, TNF, C1QBP, CD28, ANGPT2, CD46, PTGS2,
IL13, EGFR, PROKR2, RAF1, TNFRSF1B, MS4A1, TGFB1, HIF1A, APLF, TNFSF14, ITGA2B, TIRAP, RELA, APTX, RAB27B, LILRA6, BCL2L11, POLB, CFHR1, CD40, MAPK1, APOBEC3G, ANGPT1, NEDD8, SRC,
NFATC1, DPP4, POLL, FLT3, MNT, GP1BA, RASSF5, PROCR, PVR, MRC1, TLR2, IFNG, PRKDC, FYN, ITGB4, TSLIG1, IFNB1, TLR4, TEK, ITGAL, VTN, TNFRSF10B, MUC16, CTLA4, INPPL1,
IDO1, KITLG, LYNX1, PSMB8, CD72, TNFRSF4, SKAP1, TOP2A, IL1B, ITGAV, PDIA2, MIR143, SELL, TBK1, CD53, TLR7, CD24, PDCD1, XRCC5, TLR9, NPHS1, SIRT1, PTPN13, ITGA2, ITGB2,
NHEJ1, MAPK14, GOLGA3, CD1D, LIG4, TERF2IP, SLAMF1, PTPN1, MIB2, PAXX, CCND1, CSF1, KIT, CDH1, SIGLEC8, DAB1, PLAUR, SIGLEC9, FAS, IL5, TREM1, AKT1, CD40LG, LRP8, ABL1,
KIR2DS1, F11R, FOXP3, CD244, NOS3, RFC1, CD47, LAMA5, JUN, CD33, TLR3, NF1, APOE, CR1, FLNA, CD27, PIK3CG, THBS1, GP6, RASA1, XRCC1, ADAM10
